E-64
Homo sapiens, Probes & Drugs

Targets (18):
- ACMD2_20377: inhibitor; covalent
- ACT1A: inhibitor; covalent
- CAPN1 (calpain 1): inhibitor; covalent; biochemical pActivity 7.0
- CAPN3 (calpain 3): inhibitor; covalent
- CAPN9 (calpain 9): biochemical pActivity 4.94
- CTSB (cathepsin B): biochemical pActivity 7.9
- CTSC (cathepsin C): biochemical pActivity 5.73
- CTSH (cathepsin H): biochemical pActivity 6.72
- CTSK (cathepsin K): inhibitor; covalent; biochemical pActivity 7.16
- CTSL (cathepsin L): biochemical pActivity 7.52
- CTSS (cathepsin S): biochemical pActivity 6.8
- FP3: biochemical pActivity 6.93
- PAX6 (paired box 6): inhibitor; covalent
- PSL1A: inhibitor; covalent
- RHODESAIN: covalent; biochemical pActivity 7.98
- SPEB: inhibitor; covalent
- SRTB: inhibitor; covalent
- SSPP: inhibitor; covalent
